Organism: Danio rerio
Source: Alliance of Genome Resources curated wild-type expression
Aspect: zebrafish anatomy
Further genes annotated only to more specific terms: 608

Genes expressed here (6):
- homer1b (homer scaffold protein 1b): (Hatching:Pec-fin, RNA in situ) PMID:23936160
- mir1-1 (microRNA 1-1): (Larval:Day 5, RNA in situ) PMID:15919954
- mir133a-1 (microRNA 133a-1): (Larval:Day 5, RNA in situ) PMID:15919954
- mylpfa (myosin light chain, phosphorylatable, fast skeletal muscle a): (Hatching:Long-pec, RNA in situ) PMID:32707087
- mylpfb (myosin light chain, phosphorylatable, fast skeletal muscle b): (Hatching:Long-pec, RNA in situ) PMID:32707087
- myo18b (myosin XVIIIB): (Hatching:Long-pec, RNA in situ) PMID:28104788

Structure: fin musculature
Musculature part of fin.
Identifier: ZFA:0000207
Parent terms: is a musculature system
Child terms with annotated genes: pectoral fin musculature (607); dorsal fin musculature (8)
